Organism: Homo sapiens
Source: TransmiR v3, ChIP-seq

Level 1: binding at a predicted promoter (12):
hsa-mir-10396a, hsa-mir-10396b, hsa-mir-12136, hsa-mir-1302-10, hsa-mir-1302-3, hsa-mir-3124, hsa-mir-3648-2, hsa-mir-4292, hsa-mir-663a, hsa-mir-6724-2, hsa-mir-6724-4, hsa-mir-8078

Level 2: binding at a promoter supported by high-throughput data (4):
- hsa-mir-4461
- hsa-mir-4485
- hsa-mir-6859-3
- hsa-mir-943

Transcription factor: SIRT6 (sirtuin 6)
